Organism: Saccharomyces cerevisiae S288C
Source: Saccharomyces Genome Database phenotype annotations

Genes whose perturbation gives this phenotype (5):
- BXI1 (Bxi1p): null, classical genetics PMID:23656787
- NUC1 (ribonuclease): null, classical genetics PMID:23656787
- MCA1 (Ca(2+)-dependent cysteine protease MCA1): null, classical genetics PMID:23656787
- NMA111 (Nma111p): null, classical genetics PMID:23656787
- RIM13 (Rim13p): null, classical genetics PMID:23656787

Phenotype: resistance to chemicals: decreased (hypochlorous acid)
Parent terms: is a resistance to chemicals: decreased
